Organism: Saccharomyces cerevisiae S288C
Source: Alliance of Genome Resources disease annotations
Evidence codes: IEA electronic annotation

Associated genes (1):
- YUH1 (ubiquitin-specific protease YUH1): implicated via orthology, IEA based on UCHL1 (Hsa)

Disease: salivary gland adenoid cystic carcinoma
A salivary gland carcinoma that is characterized by a distinctive pattern in which abnormal nests or cords of epithelial cells surround and/or infiltrate ducts or glandular structures within the affected organ. These structures are typically filled with a mucous-like material or contain abnormal fibrous membranes.
Identifier: DOID:4866
Synonyms: adenoid cystic cancer
Parent terms: is a salivary gland carcinoma; is a adenoid cystic carcinoma
